Compounds and their targets, DGIdb
Organism: Homo sapiens

BI 749327: TRPC7 (blocker; GuideToPharmacology); TRPC6 (blocker; GuideToPharmacology)
SH045: TRPC7 (blocker; GuideToPharmacology); TRPC6 (blocker; GuideToPharmacology); TRPC3 (blocker; GuideToPharmacology)
OAADPR: TRPM2 (activator; GuideToPharmacology)
GEA 3162: TRPM2 (activator; GuideToPharmacology)
CADPR: TRPM2 (activator; GuideToPharmacology)
ADP RIBOSE: TRPM2 (activator; GuideToPharmacology)
NAADP: TRPM2 (activator; GuideToPharmacology); P2RY11 (agonist; GuideToPharmacology)
TATM2NX: TRPM2 (blocker; GuideToPharmacology)
NN-DIMETHYL-D-ERYTHROSPHINGOSINE: TRPM3 (activator; GuideToPharmacology)
CIM0216: TRPM3 (activator; GuideToPharmacology)
EPIPREGNANOLONE SULPHATE: TRPM3 (activator; GuideToPharmacology)
PENTAFLUORO-TRITYL CLOTRIMAZOLE ANALOGUE 29A: TRPM3 (activator; GuideToPharmacology)
SPHINGOSINE: TRPM3 (activator; GuideToPharmacology); UBE2N (DTC); PCYT1B (TTD)
ISOSAKURANETIN: TRPM3 (blocker; GuideToPharmacology)
(S)-LIQUIRITIGENIN: TRPM3 (blocker; GuideToPharmacology); ESR2 (agonist; GuideToPharmacology)
COMPOUND 5 [PMID: 29579323]: TRPM4 (blocker, inhibitor; GuideToPharmacology)
COMPOUND 6 [PMID: 29579323]: TRPM4 (blocker, inhibitor; GuideToPharmacology)
9-PHENANTHROL: TRPM4 (blocker; GuideToPharmacology)
LBA: TRPM4 (blocker; GuideToPharmacology)
AMP-PNP: TRPM4 (inhibitor; GuideToPharmacology)
ADENOSINE MONOPHOSPHATE: TRPM4 (inhibitor; GuideToPharmacology); ADCY1 (TTD)
COMPOUND 39 [PMID: 36402081]: TRPM5 (activator; GuideToPharmacology)
APV207010A: TRPM5 (modulator; GuideToPharmacology)
APV207095A: TRPM5 (modulator; GuideToPharmacology)
APV206690A: TRPM5 (modulator; GuideToPharmacology)
APV207094A: TRPM5 (modulator; GuideToPharmacology)
TRPM8 AGONIST D-3263: TRPM8 (TdgClinicalTrial)
RACEMENTHOL: TRPM8 (activator, potentiator; ChEMBL, DTC, GuideToPharmacology, TEND, TTD, TdgClinicalTrial); TRPV3 (TEND, TdgClinicalTrial); TRPA1 (activator, potentiator; ChEMBL, GuideToPharmacology, TEND, TTD, TdgClinicalTrial)
D-3263: TRPM8 (agonist; ChEMBL, TTD)
5-BENZYLOXYTRYPTAMINE: TRPM8 (blocker; DTC, GuideToPharmacology); EHMT2 (DTC); MAPT (DTC)
AMTB: TRPM8 (blocker; GuideToPharmacology)
SCUTELLAREIN: TRPM8 (blocker; GuideToPharmacology); TAS2R39 (agonist; GuideToPharmacology)
PF-05105679: TRPM8 (blocker; GuideToPharmacology, TTD)
ELISMETREP: TRPM8 (inhibitor; ChEMBL, GuideToPharmacology)
KPR-5714: TRPM8 (inhibitor; GuideToPharmacology)
FERRUGINENE B: TRPV1 (DTC)
NOBILAMIDE B: TRPV1 (DTC)
N-ARACHIDONOYLSEROTONIN: TRPV1 (DTC)
ALLYL ISOTHIOCYANATE: TRPV1 (DTC); PTPN1 (DTC); TRPA1 (activator; DTC, GuideToPharmacology)
SAR-115740: TRPV1 (TTD)
